Organism: Caenorhabditis elegans
Source: WormEnrichr library GO Biological Process AutoRIF
Set type: genes linked to the term through PubMed papers that mention both

Genes (35):
brap-2, brc-1, brd-1, cku-70, cku-80, cosa-1, cra-1, cul-4, daf-16, daf-2, helq-1, him-10, him-14, him-18, him-6, lig-4, lin-61, lys-4, msh-5, pmk-1, polh-1, rad-51, rfs-1, rtel-1, set-1,
set-2, skn-1, smc-5, spo-11, spr-5, syp-2, syp-3, wrn-1, xpf-1, ztf-8

Gene set: double-strand break repair (GO:0006302)
